Organism: Homo sapiens
Source: ChEA3, GTEx co-expression library
Content: the 300 genes whose expression follows the factor's most closely across GTEx samples

Co-expressed genes (300):
ZNF527, GIN1, ZNF181, ZNF197, ZNF594, ZNF614, ZNF70, ZNF17, TTC33, ZNF132, ZNF283, THAP1, RAB30-DT, ZNF879, WDCP, TTF1, ZNF790, PYGO1, HMGN3-AS1, ASNSD1, ZNF322, MTERF3, LIPT1, ZNF585A, CASP8AP2,
ZSCAN21, ANKRD26, ARL14EP, ZNF639, ICE1, SNHG21, ZNF582, ZNF568, ZNF420, ZNF253, ZEB1-AS1, ZNF84, ZFP37, ZSCAN20, MIR4458HG, CNOT4, SP4, MNAT1, TSTD2, TSTD3P, ZKSCAN8P1, ZNF566, ZNF567-DT, DET1, PCDHGA1,
IPO7, ZNF615, RFXAP, FAM185A, C22orf39, ZBED8, ZBTB26, MEF2C-AS1, ZNF41, UQCC6, ZNF772, ZSCAN26, PURA, ZNF32, ZNF227, SNRNP48, ZNF354C, FAM133B, UBE3A, TYW3, NTAQ1, ZNF460-AS1, ZNF175, SPIN2B, COPS2,
ERCC6L2-AS1, VPS37A, ZNG1B, LYSMD1, RBM18, CFL2, MTFMT, HIKESHI, RBM12B, ZNF583, TBCE, ZNF620, NDUFAF2, PRIMPOL, ZNF674, WBP4, VEZT, ZNF234, MKLN1-AS, METTL15, PRKRA, SERF1A, ZNF71, MRPS31, EEF1AKMT1,
MEMO1, FERRY3, ZNF347, ZNF491, TMOD1, MTCP1, CMIP, NEK9, ZNF235, TRAPPC2B, ANAPC10, ZNF302, YAF2, ZNF542P, ZSCAN30, VEZF1, GPN3, AP1B1, SDAD1P1, DDX19A, TEFM, ZNF225, VAMP8, MED21, FAM227B,
MAPK13, ATF1, GNPDA2, ZNF891, ZNF32-AS2, HEMK2, ZCCHC10, BOD1, TRMT61B, FILIP1, CLCC1, IMMP2L, C8orf44, PM20D2, MAPDA, CUL5, GTPBP8, TRIM32, ZNF510, TIMM23B, GPALPP1, ALPK3, OTUD6B, EPM2A, ZNF148,
OSGEPL1, SMIM8, PTPRF, ZFP82, E2F6, POLK, TIMM44, CCDC127, CDPF1, NFU1, ZNF146, RWDD1, BCDIN3D-AS1, PCDHGA6, CACNA2D1, ZNF660, NEXN, MTRF1L, POPDC1, CTF1, MTNAP1, LYSMD3, ADCY9, ZNF565, MSANTD4,
ZNF593, TAF7, TMEM38B, LINC01273, SGCB, ZNF507, SSPN, ZYG11B, KIAA1143, UBFD1, APH1A, TRNT1, ZNF112, PAIP1, MAP3K20, THAP6, SNAPC5, ZNF780B, DNAJC24, MISO1, MBD5, PET117, GCFC2, DNAJB5, PRKAA2,
SMYD4, RPAP3, USP28, ZNF501, MCPH1, BCCIP, ZNF549, SGCA, CAPN7, SATL1, LRCH3, PCGF6, MAGI2-AS3, UBR1, UTP14C, ZNF480, ZNF674-AS1, ZNF774, CGRRF1, CBLC, TAS2R19, KPNA4, ZNF579, TBC1D19, HCG11,
ZNF626, POLR3GL, ZNF174, PRORSD1P, HDX, CCNB1IP1, REEP4, ABCB10, STRN3, KRABD2, ZSCAN23, FUNDC2, CDC5L, GEMIN2, MED14OS, ACVR1B, MTRNR2L4, DIP2C, INTS12, ZC3HC1, BRF2, HACD1, STAG3L4, ABRAXAS1, RDH14,
ZNF285, UBXN2A, PDE4DIP, NAA30, ZFPM2, NARS2, ZNF605, ASB2, FKRP, RRM2B, ALKBH8, BIVM, CHCHD3, SGPL1, RP9, TOB1-AS1, F11R, EPC2, MRPL1, CNOT7, CDC37L1, DPF3, PTCD2, ZNF485, COQ7,
SLC25A12, EMSY, APOOL, GGT6, PHTF2, KBTBD3, ZNF106, GNPAT, SH2D3A, OGFOD1, BCAP31, THAP5, SCAMP2, MEF2D, YAE1, TAF3, SMIM26, ATE1, PCDHGB3, AMER1, NIPSNAP3B, DGKA, BANF1, MED20, VAV3

Transcription factor: TIGD7 (tigger transposable element derived 7)
